microRNA set: ZCCHC6
Species: Homo sapiens
Database: miEAA, NPInter mature

microRNAs (38):
hsa-miR-222-3p, hsa-miR-877-3p, hsa-miR-642a-5p, hsa-miR-1323, hsa-miR-3189-3p, hsa-miR-4260, hsa-miR-30a-3p, hsa-miR-1236-3p, hsa-miR-570-3p, hsa-miR-3170, hsa-miR-3065-3p, hsa-miR-30c-1-3p, hsa-miR-2053, hsa-miR-548o-3p, hsa-miR-490-3p, hsa-miR-30b-3p, hsa-miR-125b-1-3p, hsa-miR-522-3p, hsa-miR-338-3p, hsa-miR-3148, hsa-miR-30e-3p, hsa-miR-1290, hsa-miR-224-3p, hsa-miR-32-3p, hsa-miR-876-3p,
hsa-miR-296-3p, hsa-miR-30d-3p, hsa-miR-377-3p, hsa-miR-890, hsa-miR-3134, hsa-miR-191-3p, hsa-miR-193b-3p, hsa-miR-1246, hsa-miR-545-3p, hsa-miR-629-3p, hsa-miR-3167, hsa-miR-635, hsa-miR-410-3p
